Organism: Homo sapiens
Source: Probes & Drugs

Targets (18):
- ALDH1A1 (aldehyde dehydrogenase 1 family member A1): biochemical pActivity 4.6
- CYP1A2 (cytochrome P450 family 1 subfamily A member 2): biochemical pActivity 5.35
- CYP2C19 (cytochrome P450 family 2 subfamily C member 19): biochemical pActivity 5.95
- CYP2C9 (cytochrome P450 family 2 subfamily C member 9): biochemical pActivity 5.2
- CYP2D6 (cytochrome P450 family 2 subfamily D member 6 (gene/pseudogene)): biochemical pActivity 5.6
- CYP3A4 (cytochrome P450 family 3 subfamily A member 4): biochemical pActivity 5.4
- EPHA4 (EPH receptor A4): biochemical pActivity 4.49
- FFP: biochemical pActivity 4.3
- FTL (ferritin light chain): biochemical pActivity 4.6
- HSP90AA1 (heat shock protein 90 alpha family class A member 1): biochemical pActivity 5.6
- IMPA1 (inositol monophosphatase 1): biochemical pActivity 5.0
- KMT2A (lysine methyltransferase 2A): biochemical pActivity 4.5
- MAPT (microtubule associated protein tau): biochemical pActivity 4.55
- MEN1 (menin 1): biochemical pActivity 4.5
- NPC1 (NPC intracellular cholesterol transporter 1): biochemical pActivity 5.7
- PKM (pyruvate kinase M1/2): biochemical pActivity 4.85
- RAB9A (RAB9A, member RAS oncogene family): biochemical pActivity 5.7
- RORC (RAR related orphan receptor C): biochemical pActivity 5.48

Compound: PD231224
